# TRC complex

Organism: Xenopus tropicalis
Source: Gene Ontology annotations
Aspect: cellular component
Evidence codes: IBA biological aspect of ancestor

A protein complex found in yeast that contains GET4, MDY2 (GET5), SGT2, and at least two heat shock proteins, HSP104 and YBR137W. The TRC complex transfers tail-anchored (TA) proteins to GET3 for targeting to the endoplasmic reticulum membrane.

Genes annotated directly (2):
- sgta (small glutamine rich tetratricopeptide repeat co-chaperone alpha): part of, IBA
- fads2 (fatty acid desaturase 2): part of, IBA

Identifier: GO:0072380
Synonyms: TMD recognition complex
Parent terms: is a ER membrane insertion complex
